# myeloid neoplasm

Organism: Saccharomyces cerevisiae S288C
Source: Alliance of Genome Resources disease annotations
Evidence codes: IEA electronic annotation

A bone marrow cancer that is formed of any one of the bone marrow cells belonging to the granulocytic (neutrophil, eosinophil, basophil), monocytic/macrophage, erythroid, megakaryocytic and mast cell lineages.

Associated genes (2):
- MET12 (methylenetetrahydrofolate reductase (NAD(P)H) MET12): implicated via orthology, IEA based on MTHFR (Hsa)
- MET13 (methylenetetrahydrofolate reductase (NAD(P)H) MET13): implicated via orthology, IEA based on MTHFR (Hsa)

Further genes annotated to more specific terms (42):
ADP1, BAS1, CDC21, CDC42, CTS2, CUP9, CYC8, DIS3, DNL4, ECM14, EMI2, EST2, FRE7, GAT1, GLK1, GLR1, GTT2, GZF3, HMX1, HXK1, HXK2, IRA1, IRA2, MHT1, MRL1,
MSN5, NGK1, NPL3, NUP2, RAD10, RAD3, RAD57, RRP4, SCH9, SNT1, SOD2, STE6, TRE2, UBP12, VPS70, YCF1, YKU80

Identifier: DOID:0070004
Synonyms: myeloid malignancy; myeloid tumor; myeloproliferative disorder; myeloproliferative disorders
Parent terms: is a bone marrow cancer
Child terms with annotated genes: myeloproliferative neoplasm (4); thrombocytosis (2); myelofibrosis (7); myelodysplastic/myeloproliferative neoplasm (3); chronic myeloid leukemia (13); Leukemoid Reaction (2); multiple myeloma (27)
